ribonucleoside-diphosphate reductase activity, glutaredoxin disulfide as acceptor
Gallus gallus, Gene Ontology annotations

Catalysis of the reaction: 2'-deoxyribonucleoside diphosphate + glutaredoxin disulfide + H2O = ribonucleoside diphosphate + glutaredoxin.

Identifier: GO:0036175
Parent terms: is a ribonucleoside-diphosphate reductase activity
Aspect: molecular function
Evidence codes: IEA electronic annotation

Genes annotated directly (2):
- RRM2 (ribonucleotide reductase regulatory subunit M2): contributes to, IEA
- RRM1 (ribonucleotide reductase catalytic subunit M1): contributes to, IEA
